obsolete motor neuron precursor migration involved in dorsal motor nucleus of vagus nerve formation
Danio rerio, ZFIN single-gene phenotypes, by affected structure or process

OBSOLETE. The orderly movement of a motor neuron precursor cell that contributes to formation of the dorsal motor nucleus of the vagus nerve.

Identifier: GO:0035765
Aspect: biological process

Genes whose perturbation gives this phenotype (2):
- pals1a (protein associated with LIN7 1, MAGUK p55 family member a): (disrupted) rw0Tg + MO6-pals1a ZDB-PUB-110131-12
- epb41l5 (erythrocyte membrane protein band 4.1 like 5): (disrupted) epb41l5<rw306/rw306>; rw0Tg ZDB-PUB-110131-12; (disrupted) WT + MO1-epb41l5 ZDB-PUB-110131-12
